Compound: ACIPIMOX
Species: Homo sapiens
Database: DSigDB
Evidence: text mining of abstracts

Genes named with it (2):
- INS (insulin): PMID 20709866, 24353180, 21266669, 21388348, 24310562, 23529132
- GGH (gamma-glutamyl hydrolase): PMID 21237212, 20460421, 22093818, 20299466, 20486828
